GO term: cytoplasm protein quality control by the ubiquitin-proteasome system
Species: Candidozyma auris
Database: Gene Ontology annotations
Description: The chemical reactions and pathways resulting in the breakdown of misfolded proteins in the cytoplasm, which are targeted to cytoplasmic proteasomes for degradation.
Identifier: GO:0071629
Synonyms: cytoplasm-associated proteasomal ubiquitin-dependent protein breakdown; cytoplasm-associated proteasomal ubiquitin-dependent protein catabolism; cytoplasm-associated proteasomal ubiquitin-dependent protein degradation; ubiquitin-dependent catabolism of misfolded proteins by cytoplasm-associated proteasome
Parent terms: is a proteasome-mediated ubiquitin-dependent protein catabolic process; is a cytoplasm protein quality control; part of cellular response to misfolded protein
Aspect: biological process
Evidence codes: IEA electronic annotation

Genes annotated directly (3):
- B9J08_003689: acts upstream of or within, IEA
- B9J08_002160: acts upstream of or within, IEA
- B9J08_004363: acts upstream of or within, IEA
